Organism: Mus musculus (genes given as human orthologs)
Source: Harmonizome dataset MPO Gene-Phenotype Associations
Set type: phenotype
Association: gene-phenotype associations from phenotyping studies of knockout mice
Measurement: association by various assays depending on phenotype

Genes (19):
NFKB2, RORA, TCF3, NKX2-3, HTRA2, PARL, ABL1, RRM2B, TERT, TDP2, WWOX, PSIP1, TRAF2, STK36, ASXL1, CD2AP, SCG5, BCL2, NFKBIA

Set: spleen atrophy
acquired diminution of the size of the spleen associated with wasting as from death and reabsorbtion of cells, diminished cellular proliferation, decreased cellular volume, pressure, ischemia, malnutrition, reduced function or malfunction, or hormonal changes (Mammalian Phenotype Ontology, MP_0003643)
Link: http://www.informatics.jax.org/searches/Phat.cgi?id=MP:0003643
